Relations of Homo sapiens ZNF436 in MSigDB transcription factor motif sets, through Pathway Commons

ZNF436 has its expression controlled by ATP12A; BACH1; CEBPA; EBF2; FOXA1; FOXF2; FOXO4; HNF4A; JUN; MAZ; NF1; NR3C1; PAX4; PITX2; SOX9; SP1; SP3; SRY; TBP; VDR; ZEB1.